Organism: Saccharomyces cerevisiae S288C
Source: Gene Ontology annotations
Aspect: biological process
Evidence codes: IBA biological aspect of ancestor

Genes annotated directly (2):
- SST2 (GTPase-activating protein SST2): involved in, IBA
- RGS2 (GTPase-activating protein RGS2): involved in, IBA

Further genes annotated to more specific terms (1):
- PDE1 (3',5'-cyclic-nucleotide phosphodiesterase PDE1)

GO term: negative regulation of G protein-coupled receptor signaling pathway
Any process that stops, prevents, or reduces the frequency, rate or extent of G protein-coupled receptor signaling pathway.
Identifier: GO:0045744
Synonyms: down regulation of G-protein coupled receptor protein signaling pathway; down-regulation of G-protein coupled receptor protein signaling pathway; downregulation of G-protein coupled receptor protein signaling pathway; negative regulation of G protein coupled receptor protein signaling pathway; negative regulation of G protein coupled receptor protein signalling pathway; negative regulation of G-protein coupled receptor protein signaling pathway
Parent terms: is a regulation of G protein-coupled receptor signaling pathway; is a negative regulation of signal transduction
Regulates: negatively regulates G protein-coupled receptor signaling pathway
Child terms with annotated genes: negative regulation of adenylate cyclase-activating G protein-coupled receptor signaling pathway (1)
